# TIGILANOL TIGLATE

Organism: Homo sapiens
Source: Probes & Drugs

Targets (7):
- PICK1 (protein interacting with PRKCA 1): activator; drug target
- PRKCA (protein kinase C alpha): activator; drug target
- PRKCD (protein kinase C delta): activator; drug target
- PRKCE (protein kinase C epsilon): activator; drug target
- PRKCG (protein kinase C gamma): activator; drug target
- PRKCH (protein kinase C eta): activator; drug target
- PRKCI (protein kinase C iota): activator; drug target
